Organism: Homo sapiens
Source: MSigDB 2026.2.Hs, GO biological process

Members (12):
- EIF2S3 (eukaryotic translation initiation factor 2 subunit gamma)
- GAPDH (glyceraldehyde-3-phosphate dehydrogenase)
- EIF2D (eukaryotic translation initiation factor 2D)
- MCTS1 (MCTS1 re-initiation and release factor)
- RPL13A (ribosomal protein L13a)
- EIF2S2 (eukaryotic translation initiation factor 2 subunit beta)
- DENR (density regulated re-initiation and release factor)
- EIF2S3B (eukaryotic translation initiation factor 2 subunit gamma B)
- MTIF2 (mitochondrial translational initiation factor 2)
- SYNCRIP (synaptotagmin binding cytoplasmic RNA interacting protein)
- DHX29 (DExH-box helicase 29)
- EPRS1 (glutamyl-prolyl-tRNA synthetase 1)

Gene set: GOBP_FORMATION_OF_TRANSLATION_PREINITIATION_COMPLEX
formation of translation preinitiation complex
Exact source: GO:0001731
